SP7 (Sp7 transcription factor)
Homo sapiens, ChEA3 tissue library, ovary

Content: genes co-expressed with the factor in samples of this tissue

Co-expressed genes (300):
RPL7P42, C16orf90, RP11-419C19.3, PAICSP4, RP11-375N9.2, ATF4P1, ATF4P2, RP11-477L16.2, RPS12P28, PHOX2B, AC097721.1, RP5-916O11.3, HSPD1P6, RPL23AP52, TULP1, RNASE7, RP11-325E14.2, RP11-178C3.6, HMGB4, SDHCP2, UBE2L5, KRT18P61, ZNF579, AC107982.4, RPL18AP16,
CTC-260E6.12, RP11-367E12.4, ANP32BP3, TMED10P1, ADAM5, PAX1, CAAP1, ATP5MC2P4, RP11-428O23.1, HSFY1, VDAC1P2, RP11-603J24.7, THEM5, P2RY14, RP11-281O15.2, ZMYND12, SPATA46, RP11-552F3.12, VIT, SMPX, RP11-11M20.2, RP5-1166A24.1, FXNP2, RP11-805F19.4, ZNF428,
ANXA2P2, OR2D3, SGF29, RP11-1275J23.3, SIGLEC16, RP11-9E13.4, CTD-2179L22.1, CPNE9, RPS3P7, SRRM1P3, RP11-69M1.4, RNF148, RP13-93L13.2, RP11-81B10.2, SERBP1P3, OR1AA1P, CTD-2647E9.1, RP11-403F21.4, ZNF492, ZNF585A, RP11-747H12.5, RP11-235P11.1, FAM204BP, RPL6P25, ZFP90,
RP11-114H24.4, IGHV5-78, C22orf46P, RP11-117N2.2, RP5-1092L12.2, HPGDS, ZNF883, ST13P3, PIK3IP1, ESYT3, OR1J1, RP11-846F4.6, UHRF2P1, IGHV3-42, PCDH12, ACTL6B, GTF2IP1, TEN1-CDK3, HNRNPRP1, CBX3P9, RPS2P32, CTD-2501B8.1, RGR, NFKBID, KRT8P33,
SENP2, SOCS5P4, PCDHB10, RP11-159H10.1, SH3GL1P2, CTD-2207O23.12, KIF9, RP11-12A20.10, GPR63, ITGA10, RAB42, SETBP1, RP11-462D18.2, RPS3AP35, GP1BB, RORB, OR51R1P, RP11-460G11.2, ALPK1, RPL29P33, RP11-510I6.2, LL0XNC01-131B10.2, TRMT11, TMEM106A, INPP5K,
AACS, RP11-142C4.5, AP3S2, RPL23AP30, AP000687.1, RP11-49I11.2, RP13-130D24.1, C21orf58, CABP7, BCLAF1, SMIM21, RP11-492I2.1, BMI1, ABCB10P3, RP3-337H4.6, AC073135.8, CICP6, GAB2, RP11-526D8.11, ING2, RP11-438J1.1, RP11-29H23.5, KRT8P32, CTD-2014B16.1, PRSS35,
CFAP107, LL0XNC01-116E7.1, AC110299.5, CTLA4, SHLD1, VSIG10L, SYT17, MAML1, FAM135B, ARL10, FSTL4, HAUS6P3, UVRAG, KRT18P24, MYLKP1, SPDYA, RP11-195E2.1, CYP2T1P, PCDH11Y, RPL23AP82, OPRK1, CTC-329H14.1, IMMP1L, GPR82, TFDP2,
ALDH1L2, RPS3AP33, PRRG4, MED15P9, RP11-57B24.1, RP11-489M13.1, SURF2, SYT6, CTD-2270N23.1, MT1A, PRND, ATL1, NBPF2P, RAP1BP1, RP11-571F15.2, TSLIG3C, HMGB2P1, UBOX5, DCAF16, MYH3, TRIM45, NAPEPLD, AC016894.1, KRT8P2, NAT10,
RP11-430L17.1, SLC25A28, RP11-264F23.1, ODAPH, SULT1A1, MSH6, CFAP70, DAQB-331I12.15, PRDX3P1, NRBF2P5, TIAL1, KCNMB2, SQOR, JARID2, BTK, CSRNP2, LURAP1, SERPINA10, ADAMTS7P1, IGHV3OR16-15, SH3PXD2A, RP11-471B18.1, TIPE3, EIF4A1P7, RSL24D1P1,
GS1-114I9.3, EPM2A, RP11-484L7.1, ZNF718, CACNG5, GM2A, THOC6, RUNX1T1, RP4-539M6.19, PCBP3, RP11-166B2.1, FAM90A20, RP4-714D9.4, SNX29P2, RP11-465B22.3, NUP42, CHMP7, PPIL3, RP3-382I10.3, SPAAR, UNC80, MS4A10, RP11-290L1.4, RP11-781E19.1, SPATA1,
RSPH9, CD40LG, PKP1, SLC15A1, PSG3, RP11-154D6.2, PYROXD2, MNX1, AC010150.1, GPATCH2L, LYG1, UBE2J2, EMSY, CTB-102L5.4, DAOA, TRIM21, KRT18P38, RP11-1396O13.2, SS18L2, CHGB, LA16C-431H6.6, MTND6P4, ABC13-47656900H15.1, ZNF239, ZP3,
RP3-354N19.3, HMGN2P15, CCDC39, SYN1, SAP25, TUBB6, KIF15, IL12RB1, SKOR2, CDK11A, TPTE2P6, R3HCC1, ADGRF3, RPL12P16, KIAA0408, SMIM20, AC005740.4, PGK2, C12orf43, RP5-1056L3.3, XBP1, CLEC5A, RP11-435F17.3, ACSM1, PRSS27
